# Interleukin-2 signaling

Organism: Rattus norvegicus
Source: Reactome, Enrichment Map gene sets
Note: members projected from human orthologs

Genes (11):
Il2 Il2ra Il2rb Jak1 Jak3 Lck Ptk2b Shc1 Stat5a Stat5b Syk

Identifier: R-RNO-9020558.1
